GO term: phosphatidylinositol metabolic process
Species: Danio rerio
Database: Gene Ontology annotations
Description: The chemical reactions and pathways involving phosphatidylinositol, any glycophospholipid in which a sn-glycerol 3-phosphate residue is esterified to the 1-hydroxyl group of 1D-myo-inositol.
Identifier: GO:0046488
Synonyms: phosphatidylinositol metabolism; phosphoinositide metabolic process; phosphoinositide metabolism; PtdIns metabolic process; PtdIns metabolism
Parent terms: is a glycerophospholipid metabolic process
Child terms with annotated genes: phosphatidylinositol biosynthetic process (5); phosphatidylinositol acyl-chain remodeling (3); phosphatidylinositol dephosphorylation (31)
Aspect: biological process
Evidence codes: IBA biological aspect of ancestor; IEA electronic annotation

Genes annotated directly: involved in, IEA (12):
- inpp5b (inositol polyphosphate-5-phosphatase B)
- ocrl (OCRL inositol polyphosphate-5-phosphatase)
- pikfyve (phosphoinositide kinase, FYVE finger containing)
- pip4k2ab (phosphatidylinositol-5-phosphate 4-kinase, type II, alpha b)
- pip4k2cb (phosphatidylinositol-5-phosphate 4-kinase, type II, gamma b)
- pip5k1aa (phosphatidylinositol-4-phosphate 5-kinase, type I, alpha, a)
- pip5k1ab (phosphatidylinositol-4-phosphate 5-kinase, type I, alpha, b)
- pip5k1ba (phosphatidylinositol-4-phosphate 5-kinase, type I, beta a)
- pip5k1bb (phosphatidylinositol-4-phosphate 5-kinase, type I, beta b)
- pip5k1ca (phosphatidylinositol-4-phosphate 5-kinase, type I, gamma a)
- pip5k1cb (phosphatidylinositol-4-phosphate 5-kinase, type I, gamma b)
- pip5kl1 (phosphatidylinositol-4-phosphate 5-kinase-like 1)

Genes annotated directly: involved in, IBA (6):
- plcb3 (phospholipase C, beta 3 (phosphatidylinositol-specific))
- plcb4a (phospholipase C, beta 4a)
- plce1 (phospholipase C, epsilon 1)
- plch2b (phospholipase C, eta 2b)
- plcl1 (phospholipase C like 1)
- plcl2 (phospholipase C like 2)

Further genes annotated to more specific terms (34):
inppl1b, synj1, sacm1lb, pip4p1a, mboat7, inpp5l, inpp5a, pip4p1b, inpp5ja, agpat5, pi4k2a, inpp5e, mtmr2, inpp5kb, sacm1la, ptenb, inpp1, mtmr4, inpp5f, inpp5d, mtmr3, fig4a, mtmr1a, vac14, ptena,
bpnt1, mtmr8, inpp5jb, inpp5ka, lclat1, inppl1a, pip4p2, bpnt2, mtmr7b
